GO0021871 forebrain regionalization
Homo sapiens, miEAA, miRWalk GO mature

microRNAs (2):
- hsa-miR-335-5p
- hsa-miR-590-3p
